Phenotype: metathoracic ventral denticle belt
Species: Drosophila melanogaster
Database: FlyBase phenotype annotations (phenotypic class, or the anatomical structure affected)
Description: Any ventral denticle belt (FBbt:00005201) that is part of some metathoracic segment (FBbt:00000019).
Identifier: FBbt:00002781
Parent terms: is a ventral denticle belt; part of larval metathoracic segment

Genes whose perturbation gives this phenotype (23):
- Abd-B (Abdominal B): Abd-B<r.hs> PMID:8105875
- Antp::Ubx: Antp::Ubx<hs.PM> PMID:2105847
- bek: bek<1> (germline clone, maternal effect) PMID:15454535
- dsh (dishevelled): dsh<3> PMID:8288125
- en (engrailed): en<6> PMID:3151689; en<4> PMID:3151689
- exd (extradenticle): exd<EM5> PMID:1976570
- fs(2)mel4 (female sterile (2) maternal effect lethal 4): fs(2)mel4<2> (maternal effect); fs(2)mel4<1> (maternal effect)
- ftz (fushi tarazu): ftz<hs.PS> PMID:4079981; ftz<Δ151-209.αTub84B> PMID:14654217
- hry (hairy): hry<unspecified>
- hth (homothorax): hth<C1> PMID:9346235; hth<5E04>
- Ino80 (INO80 complex subunit): Ino80<Δ4> PMID:20545766
- kis (kismet): kis<1> (germline clone) PMID:10021337
- nanos (nanos): nanos<bcd.3UTR> (maternal effect) PMID:1423595
- prd (paired): prd<unspecified>
- ptc (patched): ptc<8> PMID:1653907; ptc<9> PMID:1653907
- Raf (Raf oncogene): Raf<LE78> (maternal effect, somatic clone) PMID:12050143
- Sce (Sex combs extra): Sce<33M2> PMID:12963114
- Scr (Sex combs reduced): Scr<hs.PZ> (heat sensitive) PMID:7900989
- stout (strung out): stout<UA104> PMID:9832527; stout<4> PMID:9832527; stout<TA181> PMID:9832527
- tkv (thickveins): tkv<4> (maternal effect) PMID:8044837
- Ubx (Ultrabithorax): Ubx<IVa.hs> (embryonic stage, heat sensitive) PMID:2105847; Ubx<Ia.hs> (embryonic stage, heat sensitive) PMID:2105847; Ubx<Ib.hs> (embryonic stage, heat sensitive) PMID:2105847; 3 more
- vah: vah<1>
- wg (wingless): wg<l-17> PMID:8288125
